Mild depression
Homo sapiens, DisGeNET, all sources

UMLS: C0588006
Class: Mental or Behavioral Dysfunction

Score 0.3 or more (1):
MTOR

Score below 0.1, mostly text-mined (7):
EMD, IL6, KRT7, NPY, PAEP, TAL1, SCLY
